PMC7265429-41419 2020 2586 MOESM11 ESM.xlsx-DMSO-SAHA DOWN-geneSymbol
Homo sapiens, Enrichr library Rummagene signatures

Study: PMC7265429
Set type: gene sets mined from supplementary tables of open-access papers
Resource: https://rummagene.com/

Labelled down (313):
CCNB2 ARL2BP FBXO5 EMP3 SLC47A2 NCAPH H4C4 FAM163A NEXN CCNA2 FOSL1 H4C5 ESPL1 DNPH1 PRRC2A H2AC21 PLP2 RIPOR2 DDX59 TXNRD2 TRMU WSB2 ABCC3 MSRA ASPM
EPC1 ZNF600 AURKA ZDHHC4 SUCLG2 HOXB7 RHNO1 ACYP2 FBXO32 CENPV CIZ1 PRH2 ATXN10 LIN9 H2BC11 NMI MCRS1 TNFRSF12A PRB1 NAALADL2 H3C15 CXCL14 MPDU1 ZNF532 ANAPC16
CD34 SLC47A1 COL6A1 ZNF208 CMPK1 CDCA3 MYBL2 IAH1 PMF1-BGLAP PATZ1 B4GALT2 FAM169A HNF4G GTF2IRD2B H4C12 C1QBP BRD8 TOP2A HMGN2 MZT2B SHCBP1 H4C3 MKI67 HSF2BP DENND2A
ANK1 PLK1 KPNA2 KIF15 GAS6 HMGB3 TFDP1 H4C8 HIGD2B PRH1 NDUFS6 SUSD1 EIF2D IKZF4 MX2 CENPA DNAJB12 TAS2R10 TK2 IL7R TSKU PSMB8 AJUBA FXN DIAPH3
GALNT5 PKNOX1 SPDYA NCAPG2 CCNB1 NEIL3 H1-4 BIRC5 LRRC41 H2BC18 COIL NNT AURKB RNH1 ZC3H7B KCNIP3 CCND1 SUMO3 ERMAP JPH2 HMGB2 KIF20A COMT NFIC ARAF
MX1 NDUFA6 SPAG5 RHOJ SYDE1 GYG1 CAV1 PRMT1 KRTCAP2 ZNF107 BDH1 APOBEC3B HOXB6 MFAP5 H4C16 CHEK1 SUV39H1 CCDC43 H4C2 TLE5 FAIM HJURP GPM6A ATG4D SACK1D
ALYREF ZNF880 H2AC18 RAD51AP1 H4C14 R3HDM2 H4C6 CENPF PHF11 CKS1B LANCL2 CENPE GOSR1 STMN1 CRHBP CPA6 MRPL15 RRM2 NFKB1 GTSE1 PTRHD1 RUNX2 CDCA8 PDIK1L MACROH2A2
EVA1A TRIP13 PBLD ZNF91 MCPH1 ECPAS TXNDC15 FEZF1 PRB3 MMAB CCL2 ZBTB8A ARHGEF39 H3C14 TPM1 GTF3C6 MZT2A SAMD9L LIMA1 MAN2A2 PHF19 B3GALT6 ZFP64 CIT GABPB2
NUCKS1 H2AC19 TTC7B UBE2C CDC25B ATP5MC2 SLC16A14 TRIOBP ZNF99 NEK6 IFITM2 NCAPG CFLAR EPHA2 FANCD2 ARSB IRAK1 H2AC4 IFITM3 PRB2 HIGD2A TFDP3 TTC28 H4C15 KCNMB2
PMF1 APOBEC3G UCKL1 VPS35L H4C11 MED24 PRDX3 KIF2C NSMAF PBDC1 KAT7 PBK ADI1 MID2 ZNF729 AS3MT GTF2I PRC1 EFEMP2 NIPSNAP2 ATF7 ARHGAP31 KIF23 SEPHS1 RTP4
PCBD2 VCAN CDCA5 TAPBPL H4C13 ARHGAP11A CD109 YAP1 TAF9B SPC25 HAS2 MICALL1 KEAP1 FHL2 ITGBL1 NQO1 ZNF493 MLST8 H4C1 APOBEC3F UFC1 GPATCH4 NRSN2 NTM XAF1
APOBEC3D TAPBP H2BC13 ACAT2 LOXL1 GTF2IRD2 NUF2 VAV2 NUDT3 SMARCB1 H3C13 NSD1 TAS2R13 BTBD6 MEPCE AVEN APOBEC3H FOXM1 HGSNAT RBM3 USE1 CLCF1 PLEKHS1 PARVA AXL
PRB4 RBX1 H4C9 TSPAN9 LCTL H2AC8 PTPRE NDUFB2 SCG2 TOR1A CYC1 EOGT SERPINB8
